mossy fiber rosette
Mus musculus, Gene Ontology annotations

A synapse of a mossy fiber onto the dendrite of a granule cell; each mossy fiber can have up to 50 rosettes.

Identifier: GO:0097471
Synonyms: cerebellar mossy fiber to granule cell synapse
Parent terms: is a asymmetric synapse
Aspect: cellular component
Evidence codes: EXP inferred from experiment; IDA direct assay; IMP mutant phenotype

Genes annotated directly (2):
- Grik2 (glutamate receptor, ionotropic, kainate 2 (beta 2)): is active in, IDA PMID:27346345; IMP PMID:27346345
- Nrg1 (neuregulin 1): is active in, EXP PMID:10686589; IDA PMID:10686589; IMP PMID:10686589
